Organism: Homo sapiens
Source: Harmonizome dataset CCLE Cell Line Gene Mutation Profiles
Set type: cell line
Association: gene-cell line associations by mutation of gene in cell line
Measurement: gene mutation by hybrid capture sequencing

Genes (99):
- PHKG2 (phosphorylase kinase catalytic subunit gamma 2)
- ULK3 (unc-51 like kinase 3)
- FBXW7 (F-box and WD repeat domain containing 7)
- ARFGEF1 (ARF guanine nucleotide exchange factor 1)
- PEAK1 (pseudopodium enriched atypical kinase 1)
- EPHB6 (EPH receptor B6)
- FMN2 (formin 2)
- NEK3 (NIMA related kinase 3)
- TENM1 (teneurin transmembrane protein 1)
- TRIP11 (thyroid hormone receptor interactor 11)
- EHBP1 (EH domain binding protein 1)
- AFF4 (ALF transcription elongation factor 4)
- H4C9 (H4 clustered histone 9)
- HEPH (hephaestin)
- CSNK1A1 (casein kinase 1 alpha 1)
- PTPN11 (protein tyrosine phosphatase non-receptor type 11)
- CTBP2 (C-terminal binding protein 2)
- NFIA (nuclear factor I A)
- NCOA3 (nuclear receptor coactivator 3)
- MAP3K1 (mitogen-activated protein kinase kinase kinase 1)
- PIK3CA (phosphatidylinositol-4,5-bisphosphate 3-kinase catalytic subunit alpha)
- PAX3 (paired box 3)
- AKAP12 (A-kinase anchoring protein 12)
- NCAM1 (neural cell adhesion molecule 1)
- WLS (Wnt ligand secretion mediator)
- PRKDC (protein kinase, DNA-activated, catalytic subunit)
- BCL2L1 (BCL2 like 1)
- ITPR2 (inositol 1,4,5-trisphosphate receptor type 2)
- TMEM123 (transmembrane protein 123)
- RELA (RELA proto-oncogene, NF-kB subunit)
- ITGB4 (integrin subunit beta 4)
- NIN (ninein)
- RB1 (RB transcriptional corepressor 1)
- GLI2 (GLI family zinc finger 2)
- TTN (titin)
- GATA1 (GATA binding protein 1)
- SEMA5B (semaphorin 5B)
- CSNK1A1L (casein kinase 1 alpha 1 like)
- VEGFD (vascular endothelial growth factor D)
- ZNF331 (zinc finger protein 331)
- ILK (integrin linked kinase)
- DICER1 (dicer 1, ribonuclease III)
- CXCL12 (C-X-C motif chemokine ligand 12)
- FN1 (fibronectin 1)
- ERG (ETS transcription factor ERG)
- DIP2C (DIP2 acetate--CoA ligase C (putative))
- SMARCB1 (SWI/SNF related BAF chromatin remodeling complex subunit B1)
- MAML3 (mastermind like transcriptional coactivator 3)
- MYH9 (myosin heavy chain 9)
- RNASEL (ribonuclease L)
- PIP4K2B (phosphatidylinositol-5-phosphate 4-kinase type 2 beta)
- PTPRC (protein tyrosine phosphatase receptor type C)
- CLTCL1 (clathrin heavy chain like 1)
- NUP210 (nucleoporin 210)
- DYRK1A (dual specificity tyrosine phosphorylation regulated kinase 1A)
- HSP90B1 (heat shock protein 90 beta family member 1)
- PTCH1 (patched 1)
- AAK1 (AP2 associated kinase 1)
- TP53 (tumor protein p53)
- WNK4 (WNK lysine deficient protein kinase 4)
- ADGRG4 (adhesion G protein-coupled receptor G4)
- FLI1 (Fli-1 proto-oncogene, ETS transcription factor)
- ATP8B1 (ATPase phospholipid transporting 8B1)
- PGGT1B (protein geranylgeranyltransferase type I subunit beta)
- DACH1 (dachshund family transcription factor 1)
- GRIA3 (glutamate ionotropic receptor AMPA type subunit 3)
- HERC2 (HECT and RLD domain containing E3 ubiquitin protein ligase 2)
- EPHA6 (EPH receptor A6)
- MAP3K14 (mitogen-activated protein kinase kinase kinase 14)
- PCM1 (pericentriolar material 1)
- BRDT (bromodomain testis associated)
- ALPK1 (alpha kinase 1)
- LATS2 (large tumor suppressor kinase 2)
- ROBO2 (roundabout guidance receptor 2)
- NPR1 (natriuretic peptide receptor 1)
- NEK9 (NIMA related kinase 9)
- CDK11B (cyclin dependent kinase 11B)
- CDC42BPA (CDC42 binding protein kinase alpha)
- RECQL4 (RecQ like helicase 4)
- GUCY2C (guanylate cyclase 2C)
- KDM6A (lysine demethylase 6A)
- TYK2 (tyrosine kinase 2)
- GHR (growth hormone receptor)
- ARID1A (AT-rich interaction domain 1A)
- TP63 (tumor protein p63)
- FANCG (FA complementation group G)
- STK31 (serine/threonine kinase 31)
- ADAM28 (ADAM metallopeptidase domain 28)
- HIF1A (hypoxia inducible factor 1 subunit alpha)
- VEGFC (vascular endothelial growth factor C)
- ARHGEF7 (Rho guanine nucleotide exchange factor 7)
- PDE4DIP (phosphodiesterase 4D interacting protein)
- MAP2K5 (mitogen-activated protein kinase kinase 5)
- CACNB2 (calcium voltage-gated channel auxiliary subunit beta 2)
- AURKC (aurora kinase C)
- MLLT3 (MLLT3 super elongation complex subunit)
- DLL1 (delta like canonical Notch ligand 1)
- NR1H2 (nuclear receptor subfamily 1 group H member 2)
- ROCK1 (Rho associated coiled-coil containing protein kinase 1)

Set: HUH28
A immortal human liver-derived cell line cell that has the characteristics: Human cell line derived from cholangiocellular carcinoma. TKG0438 (Deposited from Tohoku Univ.). Cell growth is slow. (Cell Line Ontology, CLO_0050855)
